Organism: Bos taurus
Source: Gene Ontology annotations
Aspect: cellular component
Evidence codes: IBA biological aspect of ancestor; IEA electronic annotation; ISS sequence or structural similarity

Genes annotated directly (1):
- BACC1 (BPTF associated chromatin complex component 1): part of, ISS; IBA

Genes annotated directly: part of, IEA (4):
- BPTF (bromodomain PHD finger transcription factor)
- HMGXB4 (HMG-box containing 4)
- RBBP4 (RB binding protein 4, chromatin remodeling factor)
- SMARCA5 (SWI/SNF related, matrix associated, actin dependent regulator of chromatin, subfamily a, member 5)

GO term: NURF complex
An ISWI complex that contains an ATPase subunit of the ISWI family (SNF2L in mammals), a NURF301 homolog (BPTF in humans), and additional subunits, though the composition of these additional subunits varies slightly with species. NURF is involved in regulation of transcription from TRNA polymerase II promoters.
Identifier: GO:0016589
Synonyms: nucleosome remodeling factor complex
Parent terms: is a ISWI-type complex
